Organism: Homo sapiens
Source: Enrichr library BioPlex 2017
Set type: proteins that physically interact with the named protein or belong to its complex
Resource: http://bioplex.hms.harvard.edu/

Genes (18):
PCDHB11 MTA2 BCL2 RHPN2 BCL2L2 P4HA3 SLC18A1 ATP2A3 SLC39A12 EDNRA ADAM32 KLHL10 MTHFR BCL2L1 BTRC MCL1 ANKLE2 FBXW11

Set: BCL2L11
